Organism: Homo sapiens
Source: Harmonizome dataset DisGeNET Gene-Disease Associations
Set type: disease
Association: gene-disease associations curated from genetic association studies
Measurement: genetic association by data aggregation from genome-wide association and other genetic association studies

Genes (20):
- AGAP1 (ArfGAP with GTPase domain, ankyrin repeat and PH domain 1)
- ARID3B (AT-rich interaction domain 3B)
- CHD7 (chromodomain helicase DNA binding protein 7)
- COX8A (cytochrome c oxidase subunit 8A)
- EFTUD2 (elongation factor Tu GTP binding domain containing 2)
- FGF8 (fibroblast growth factor 8)
- FRMD4A (FERM domain containing 4A)
- MYT1 (myelin transcription factor 1)
- NID2 (nidogen 2)
- OTX2 (orthodenticle homeobox 2)
- PARD3B (par-3 family cell polarity regulator beta)
- RAB18 (RAB18, member RAS oncogene family)
- SALL1 (spalt like transcription factor 1)
- SHROOM3 (shroom family member 3)
- SIX1 (SIX homeobox 1)
- SMARCB1 (SWI/SNF related BAF chromatin remodeling complex subunit B1)
- TBC1D20 (TBC1 domain family member 20)
- TSC1 (TSC complex subunit 1)
- WNT5B (Wnt family member 5B)
- ZIC3 (Zic family zinc finger 3)

Gene list: Goldenhar Syndrome
A syndrome that is characterized by incomplete development of the ear, nose, soft palate, lip, and mandible. It is associated with anomalous development of the first branchial arch and second branchial arch. (Human Disease Ontology, DOID_2907)
Link: https://www.disgenet.org/browser/0/1/0/C0265240
